Disease: developmental delay-language impairment-dopa responsive dystonia-parkinsonism syndrome due to a NR4A2 point mutation
Species: Homo sapiens
Database: GenCC gene-disease validity submissions
Identifier: MONDO:0971062

Genes (1):
- NR4A2 (nuclear receptor subfamily 4 group A member 2): supportive (autosomal dominant, Orphanet) PMID:32366965
